Pathway: pyruvate fermentation to ethanol II
Species: Saccharomyces cerevisiae
Database: YeastCyc, ConsensusPathDB

Genes (7):
- ADH1 (alcohol dehydrogenase ADH1)
- ADH2 (alcohol dehydrogenase ADH2)
- ADH3 (alcohol dehydrogenase ADH3)
- ADH5 (alcohol dehydrogenase ADH5)
- PDC1 (indolepyruvate decarboxylase 1)
- PDC5 (indolepyruvate decarboxylase 5)
- PDC6 (indolepyruvate decarboxylase 6)
